Organism: Homo sapiens
Source: Enrichr library Rummagene transcription factors
Set type: gene sets mined from supplementary tables of open-access papers
Resource: https://rummagene.com/

Genes (25):
METTL3, ITGB3, XRCC6, CDC25A, CDKAL1, BRCA1, TAT, CTSH, SAP30, DYNC1H1, SLC24A3, NLGN3, DBT, CIRSR, GPI, CXCL6, OGFR, CXCL5, HSPA8, TWSG1, KRT17, IL6, ENG, CAMK2B, CDC20

Set: PMC8724844-bt-30-1-98-supple2.xlsx-Hallmark pathways-SMAD3 SMAD3
Study: PMC8724844
